ZNF512B (zinc finger protein 512B)
Homo sapiens, ChEA3 tissue library, lymphatic

Content: genes co-expressed with the factor in samples of this tissue

Co-expressed genes (300):
SDF4, PTDSS2, ZNF579, SOX12, AP3D1, SMG5, MOGS, H6PD, SCAF1, WIZ, PIK3R2, PIGQ, C8orf82, NACC1, ZNF598, DVL1, NCLN, NR2F6, MAP2K2, STRN4, PGAP6, PAK4, ZNF768, PRKACA, VARS1,
HGH1, CLUH, PRKCSH, ZNF787, PLPPR2, HIRA, PHC2, CDC42EP1, SLC38A10, SCRIB, SEZ6L2, STRADB, ENDOG, POLRMT, ADAMTS13, SCAMP4, UBALD1, FAM20C, GPC1, PEX6, LRRC73, MLLT1, ZNF703, MTSS2, ZNF444,
ABHD8, CENPB, SREBF1, IRAK1, NCKAP5L, IER5L, BOP1, CPTP, ZFTRAF1, CDC34, TRAP1, VPS4A, FAM234A, RABL6, BSG, NPLOC4, RFNG, TPRN, GPR37, TRAF7, IDUA, SLC2A4RG, TTLL12, UPF1, PSMD3,
SPX, MAGED1, WDR5, MTG2, ANGPTL4, SHROOM1, CCDC9B, ENTR1, SPATA25, SLC27A4, IGFBP4, DOK4, FBXL6, KHSRP, TMEM63B, KIFC2, PCDHGC3, INTS1, TGFBR3L, GRAMD4, DLST, KIAA2013, SIGMAR1, MGAT4B, KLHL29,
AGRN, NMT1, TMEM129, RAB40C, RAB11FIP3, INHA, PTGES2, TAF6L, NSMF, TMEM250, DAP, DOHH, PPP1R37, CHPF, BAG6, CACTIN, COL27A1, MATCAP1, GRINA, STK11, ABHD12, NAGLU, FAM174C, BMP1, DUS1L,
P4HB, PIP5K1C, SLC25A1, CNOT12, SLC33A2, MST1, OBSL1, AGPAT1, CUL7, EVA1A, C1QTNF12, SLC67A1-AS, MROH6, CAPN15, CEBPB, FGFR4, MED25, LTBR, ENTPD6, SRPX2, ATAD3A, GIPC1, SH3GL1, QPRT, FIZ1,
B3GALT6, ADIPOR2, SLC12A7, BTBD2, NGEF, AKT1S1, IRF2BP1, METRN, CLSTN1, NECAB3, SH3RF3, PRPF19, MMP15, RP5-966M1.6, MAST2, DRD4, ASPHD1, SHC1, MBD3, CHPF2, CLEC11A, SCARF2, ITIH4, SLC16A14, ZNF837,
ANKRD24, SLC17A9, TSR3, ECI1, UBAC1, MYPOP, GPSM1, TAOK2, ANKRD9, HDGF, ATAD3B, COL18A1, SMPD1, TELO2, ARHGAP39, ABCB6, THY1, ELFN1, OR10J6P, CHRD, SALL1, CAMSAP3, SLC26A1, PIERCE1, DECR2,
SELENOO, HS6ST1, PCK1, IL17RC, ASPG, SH3BP5L, FOXA2, MUC13, CEP170B, PMPCA, GNA11, FBXL21P, SDS, ZMYND19, TRIM8, SLC66A2, WDR13, SDCBP2, KIF12, NOL3, MGST1, SCARB1, GPT, TOLLIP, HKDC1,
RIDA, PAH, PC, GCKR, EIF3B, SLC25A15, RTKN, EMC10, RAB5IF, CPS1, NELFB, MRPL41, NRBP2, POR, FNDC4, FBXW5, ARMC6, MFSD12, ITGB5, NAGS, RXRA, MST1L, ABCC2, URB1, ALDH4A1,
SGTA, PAEP, LONP1, CDIPT, CDA, RETSAT, UCN, ULK1, C9orf50, GPR137, RP11-5A19.5, DAPK3, FGB, EVA1B, KYAT1, TMEM198, ARFGAP1, FASTK, CTB-96E2.2, APCS, RANBP10, PARP10, AGT, FAM167B, CAPN11,
PHLDA2, UBTD1, HGD, AP2A1, AMDHD1, LRRC47, ANTKMT, SAMD1, YIPF2, APOB, CLCN7, ENTPD8, C2orf72, SPR, LRRC20, PTBP1, DEPDC7, RNF208, ABCC6P2, LBP, RTL8C, C5, CCNO, GREM2, PLXNB1
